Organism: Homo sapiens
Source: miEAA, miRWalk GO mature

microRNAs (8):
- hsa-miR-335-5p
- hsa-miR-21-5p
- hsa-miR-17-5p
- hsa-miR-484
- hsa-miR-16-5p
- hsa-miR-320a-3p
- hsa-miR-877-5p
- hsa-miR-1229-3p

microRNA set: GO0070290 nape specific phospholipase d activity
